Organism: Homo sapiens
Source: Harmonizome dataset Pathway Commons Protein-Protein Interactions
Set type: interacting protein
Association: protein-protein associations from low-throughput or high-throughput protein-protein interaction data
Measurement: association by data aggregation

Genes (5):
- ATP5F1A (ATP synthase F1 subunit alpha)
- ATP5F1B (ATP synthase F1 subunit beta)
- BAX (BCL2 associated X, apoptosis regulator)
- MCL1 (MCL1 apoptosis regulator, BCL2 family member)
- UBC (ubiquitin C)

Gene set: ATPAF1
ATP synthase mitochondrial F1 complex assembly factor 1. This gene encodes an assembly factor for the F(1) component of the mitochondrial ATP synthase. This protein binds specifically to the F1 beta subunit and is thought to prevent this subunit from forming nonproductive homooligomers during enzyme assembly. Alternatively spliced transcript variants have been identified. [provided by RefSeq, Aug 2011] (NCBI Entrez Gene Database, 64756)
Link: http://www.ncbi.nlm.nih.gov/gene/64756
